# protein import into mitochondrial matrix

Organism: Candidozyma auris
Source: Gene Ontology annotations
Aspect: biological process
Evidence codes: IEA electronic annotation

The import of proteins with mitochondrial targeting sequence from the cytosol across the mitochondrial outer and inner membranes into the matrix via TOM-TIM23-PAM.

Genes annotated directly (1):
- CJI97_000976: acts upstream of or within, IEA

Identifier: GO:0030150
Synonyms: mitochondrial matrix protein import; protein transport into mitochondrial matrix; TOM-TIM23-PAM presequence matrix import pathway
Parent terms: is a protein transmembrane import into intracellular organelle; is a protein localization to mitochondrion; is a import into the mitochondrion; is a mitochondrial protein import pathway
